Set: PMC3994729 F4
Species: Homo sapiens
Database: Enrichr library PFOCR Pathways 2023
Study: PMC3994729
Set type: genes read from a pathway figure of a published paper
Resource: https://pfocr.wikipathways.org/

Genes (9):
TYK2, IL27, JAK2, CDNF, JAK1, IL21, JAK3, STAT3, BCL6
